# Siddiqi syndrome

Organism: Danio rerio
Source: Alliance of Genome Resources disease annotations
Evidence codes: IEA electronic annotation

A lipid storage disease that is characterized by global developmental delay, early-onset progressive sensorineural hearing impairment, regression of motor skills, dystonia, poor overall growth, and low body mass index and that has material basis in homozygous or compound heterozygous mutation in the FITM2 gene on chromosome 20q13.

Associated genes (2):
- fitm1l (fat storage inducing transmembrane protein 1, like): implicated via orthology, IEA based on Fitm (Dme)
- fitm2 (fat storage inducing transmembrane protein 2): implicated via orthology, IEA based on FITM2 (Hsa), Fitm (Dme)

Identifier: DOID:0081273
Synonyms: deafness, dystonia, developmental delay, and poor growth; FITM2-RELATED CONDITION; SIDDIS
Parent terms: is a dystonia; is a Growth Disorders; is a Developmental Disabilities; is a Deafness; is a lipid storage disease
